Organism: Homo sapiens
Source: DIANA-TarBase v9

Targets supported by CLASH (1):
CDK6

Targets supported by HITS-CLIP (174):
ABHD17B, ABL1, AKAP1, ALDOA, ANKRD40, AP1G1, APP, ARCN1, ARFGEF3, ARHGAP23, ARID4B, ARL8B, ATP5PO, ATP6V1G2-DDX39B, BPTF, CAD, CAMK4, CAPRIN1, CASK, CDC123, CDCA8, CEP112, CPD, CREBRF, CSPP1,
CSRNP2, CTPS1, CUL7, DCAF8, DCPH1, DDHD1, DDX39B, DICER1, DMWD, DMXL2, DOCK7, DYNC1H1, ELP1, ENSG00000283761, ENSG00000285827, ENSG00000288564, EPC1, FA2H, FBXL5, FCMR, FOXJ3, FOXP1, GAB1, GBF1, GNE,
GOLGB1, GSK3B, GSS, H1-2, HBEGF, HIPK2, HLA-DOA, HSP90AA1, IGFBP2, INO80D, IPO5, IQGAP1, IQSEC1, ISLR, ITGB4, KDM2A, KDM4A, KLHDC3, KMT2A, KMT2B, KPNA1, KPNA6, KTN1, LCLAT1, LEO1,
LIMA1, LIX1L, LOC112694756, LONP2, LRRC1, LTBP1, LZTS3, MACF1, MAGED1, MAGT1, MAP1B, MCMBP, MET, MFAP3L, MRPS23, MSI1, NAA15, NDUFA1, NEGR1, NOS1, NUCKS1, NUP205, OGA, OGT, OXR1,
PAXIP1, PDE4D, PDZD8, PEX19, PFKM, PHLPP2, PIGM, PIK3R1, PJA1, PLS3, PPP3CA, PRDM2, PREX2, PRR11, PSMB2, PTAR1, PTPRD, PTPRG, PWWP2A, QKI, R3HDM1, RAPGEF1, RAPH1, RBFOX2, RBM48,
REV3L, RFC1, RHOB, RHOC, RNF10, RRM1, SAMTOR, SCML2, SCYL3, SELENBP1, SEM1, SF3B3, SLC25A4, SLC71A1, SPEN, SRGAP1, SUPT16H, SYCP2, TDP1, TFRC, THOP1, TIMM10, TJP1, TMPO, TMUB2,
TNS1, TOX2, TRAPPC8, TRIB2, TRIQK, TRMT5, TXNRD1, UBE2K, USP20, USP54, USP8, UTP20, UTRN, VAMP3, WAPL, WDR7, XIAP, YOD1, YWHAE, YWHAZ, ZCCHC10, ZFYVE9, ZNF644, ZNF827

Targets supported by HITS-CLIP, PAR-CLIP (12):
ISG20L2, FRS2, RPN2, CSNK1A1, CAMTA2, PUM1, JARID2, DDX18, PURB, XRCC5, TSC22D2, PDIA3

Targets supported by HITS-CLIP, qCLASH (1):
- GNA13 (G protein subunit alpha 13)

Targets supported by Luciferase Reporter Assay, Western Blot (1):
CLDN18

Targets supported by PAR-CLIP (280):
ABHD16A, ABHD3, ADD3, AGO1, AGO2, AIG1, AKAP11, AL035425.2, AMMECR1, ANGEL2, ANKRD11, ANKRD52, AP3S1, AP4B1, APPL1, ARL6IP1, ASPM, ATG3, ATP5F1A, ATXN1L, AURKB, B4GALNT3, BACH1, BIRC3, BNIP2,
BRCA2, BRD10, BRD8, BUB3, C1orf52, C22orf39, C5orf24, CACNA2D3, CANX, CARMIL1, CCDC59, CCND2, CCNI, CCP110, CCT8, CDKL5, CDKN2AIP, CDR2, CELF1, CEP44, CEP68, CILK1, CLOCK, CMPK1, CNEP1R1,
COPS7B, COPZ1, CREBBP, CTDSPL2, CYP4X1, DCAF12, DCTN4, DDX21, DHX15, DIS3, DLG5, DRAM1, DSTYK, E2F7, EBI3, EBP, EDARADD, EDC3, EIF1, EIF3C, EIF3I, ELP3, ENSG00000284292, EPM2AIP1, ETV1,
FAM234B, FBXO3, FIGN, FNDC3A, FOCAD, FPGS, FXR1, FZD6, GALNT13, GATA3, GCNT2, GJA1, GPATCH8, H2AZ1, H2BC8, H3C11, HIBCH, HMGXB4, HNRNPDL, HOXB2, HSP90AB1, HSPA4, HSPH1, IGF1R, IGF2BP2,
JAG1, JPT1, KAT6A, KCNN3, KDM3B, KIAA0040, KIF3B, KLHDC4, KMT2C, KPNA2, KTI12, LCOR, LEMD3, LILRB1, LIN54, LRIF1, MACIR, MAP3K5, MAP7D2, MBNL1, MECP2, MED13, MEX3C, MIDEAS, MPHOSPH9,
MRPL51, MSMO1, MTDH, MTMR4, MTPN, MYNN, MYO9B, NAB1, NAB2, NBEAL1, NCOA1, NDUFAF4, NF1, NFE2L2, NMT1, NOL11, NOP56, NR3C1, NUB1, NUDT12, NUDT21, NUP58, OGFOD1, OST4, PCM1,
PDLIM1, PDLIM5, PHF21A, PHKB, PIAS4, PIK3C2A, PIN1, PIP4K2A, PKD1, PLAA, PNKD, POGZ, POLR1D, PPM1A, PPP2R5C, PREB, PREPL, PSAT1, PSMB3, PSMD13, PSME1, PTBP3, RABL3, RAC1, RALGAPA2,
RALGPS2, RAP1A, RBM15, RBM5, RC3H1, RC3H2, RDH10, REEP5, REPIN1, RFFL, RNASEH2A, RNF214, RNF4, RPS16, RPS6KB1, RPS6KC1, RRAGD, RTL8A, SAMD8, SAMD9, SAV1, SDHB, SEC63, SEMA7A, SERP1,
SETDB1, SFT2D1, SGK3, SLAIN2, SLC25A30, SLC25A32, SLC25A33, SLC30A6, SLC6A8, SMAD4, SMARCA5, SMUG1, SNTB1, SORL1, SOS2, SRSF5, STARD4, STAT5B, STK38L, STRN, SYNJ2, TAB2, TALDO1, TASOR2, TBC1D14,
TCERG1, TDP2, TEP1, TGFBR3, TIPARP, TM9SF2, TM9SF3, TMEM167B, TMEM185B, TMEM250, TMEM41B, TNPO1, TNRC6A, TOB1, TOPBP1, TRA2B, TRAF1, TRIB1, TRIM33, TRIM37, TRPS1, TSPAN14, TSR1, TUBA1B, TUBB,
TUBB4B, TWF1, TXNDC5, U2AF2, UBA6, UBL5, USP1, USP10, VAMP4, VCP, WARS1, WASF2, WDFY3, WDR26, YWHAG, ZBTB1, ZBTB41, ZC3H12C, ZCCHC14, ZFAND5, ZFP36L1, ZNF12, ZNF141, ZNF253, ZNF480,
ZNF516, ZNF526, ZNF749, ZNF770, ZNF91

Targets supported by qCLASH (10):
DNAJC10, EIF2AK4, KIF13A, LDLR, MT-ND1, PLXDC2, RFK, RGPD5, RGPD6, SNRNP40

microRNA: hsa-miR-1303
